Organism: Homo sapiens
Source: Harmonizome dataset Klijn et al., Nat. Biotechnol., 2015 Cell Line Gene Expression Profiles
Set type: cell line
Association: gene-cell line associations by differential expression of gene across cell lines
Measurement: gene expression by RNA-seq

High expression (1641):
KYAT1, FAF1, ZSCAN20, RAB3A, CEP85, NHLH1, ZNF77, SRSF4, FOXD2-AS1, ITGB3BP, CDCP2, DCAKD, RPA2, CCNB3, HAUS2, KCNIP2, PAXIP1-DT, PPP1R3F, COA1, EFCAB7, CAMTA1, PARP6, ACTR3B, TMEM52, SKOR1,
PITHD1, FAN1, YARS1, MIR4751, SNRNP40, ASIC3, AKAP8L, IFRD1, EPB41, ARMCX3, NUSAP1, ZNF862, SAP25, SUGP2, RAP1GAP, AHDC1, STOML1, ACYP1, RHBDL3, GPC2, TMEM200B, SYT2, ZMYND10, ERI3, OGFOD1,
POLD2, WDR76, WDR13, LUC7L2, KYAT3, MAD2L2, RNF220, UBE2T, SECISBP2, WNT4, WNK2, EIF1, TUBG1, AP4M1, MUTYH, FAM76A, C1orf226, MACROD1, RTF1, MIR600HG, RPL18, GNL2, PLA2G4B, ATF5, SLC25A25,
BBS2, MMEL1, COQ8A, LOC399491, EIF2B3, KMT5C, SNORD15A, NBAS, KAT8, NYAP1, RTN3, INTS7, FBXO42, PFDN2, CBX4, DNM1, ETFA, NPPA, CYB5R5, JMJD7-PLA2G4B, IL4I1, CDCA7L, SNX32, NOS1AP, SRRM1,
ADAMTS13, ZSWIM9, KCNIP2-AS1, DDX1, LINC00663, DLGAP3, TADA1, QSOX2, GAREM2, GNAO1, C12orf57, UPF3B, ZNF770, KDM1A, CDH24, RNF187, FOXD2, CCSAP, SYT7, HPCA, MAPKBP1, SCAPER, ADAM11, GTF2IRD1, CAMK2A,
TMEM222, CCER2, PSMG3, NT5M, TTC16, SRRM3, NEK2, SEPTIN7P2, KCTD13, FAM184A, KCNQ4, YJU2B, ZFP1, MYO15A, PANK4, CPLANE2, TRIM45, BTF3L4, EZH2, LAMB2P1, MATN1-AS1, DACT3, STX1A, NAA16, RFC2,
CCDC136, RNPS1, ADGRB2, TRIM66, USP2, PRXL2B, AKR1A1, GPR156, MECR, WASF2, NASP, RBFOX3, PPIP5K1, WDTC1, RBBP4, GKAP1, FAM161A, SRSF11, ZBTB21, MRPL37, NUP62, METTL22, ZNF337, CFDP1, NCAPG2,
TLCD3B, SAFB, DKFZP586I1420, CPSF4, FBXL16, LOC100653137, ZBTB5, NDUFV3, CDK11A, GPR3, CDK11B, XPR1, SNRPA, CDH23, SCAF4, PRPS1, MATCAP1, FAM120A2P, LDB3, GADD45A, IQCC, PAXIP1, PHGDH, OLA1, DNAJC27,
DLX4, MAST2, UBE2D4, RTN4RL2, NUDT21, ACAP3, GNG4, ACOT7, EXOC4, ELAPOR2, RPS8, PIGS, NIM1K, THAP9-AS1, RNF32-DT, PCLO, UBE3A, RBM33, ARHGAP33, DTNB, SLC16A1-AS1, ESPN, ZNF548, RPL11, C1orf52,
TECPR1, LSM4, RPL36A, VPS26B, FBXO24, CHN1, CDT1, THYN1, TAF12, RND2, MAST1, CROCCP2, KCNH2, FAAP20, RAB2B, NADK, PRKRA, RHCE, SCML2, NANP, CLSPN, KIF17, ADCK2, PARP2, PDZD7,
RBM20, GPR155, RELT, ONECUT2, LOC143666, MSH6, C9orf72, CCDC92, PUM1, CBX2, NUP93, DHPS, ATP6V1F, TMEFF1, STARD9, DHODH, RP9, HDGFL2, STPG1, MEAF6, ARHGEF19, STRN4, COPG2, CEP131, PRR5,
HK2, PDXP, RNF157, CCNB1IP1, CTDSPL2, HSF2, CTU1, MSANTD3-TMEFF1, MTF2, REEP1, DNAH11, GAMT, METTL25B, CDKN1B, TUBG2, NFKBIB, SIKE1, FAM234B, FARSB, ENKD1, CHD5, SESTD1, LOC389765, TMOD2, ULK3,
MIR3917, PLCH2, FMC1, SPTBN5, SLC17A7, SAXO4, KIRREL2, CNIH2, CDKAL1, JMJD7, EIF2AK1, BRSK2, TRAP1, STMN1, MAP7D2, TMEM145, RPL36A-HNRNPH2, KIF1B, KHDC4, DNAJC6, HAGH, FLRT1, HSD11B1L, PIDD1, RHOT1,
IPO13, THAP3, LOC100506504, CORO2A, NUBP2, TUBGCP3, MATN1, SDR39U1, DOLPP1, PHC2, SPTBN4, BRSK1, SNHG7, STX12, E2F1, MIB2, NONO, SYNC, RPS5, ATP6V0B, RNF157-AS1, RPL27, AGTPBP1, FANCL, DEXI,
CTIF, GET1, TRAPPC6A, HDAC6, NKPD1, RPS27, FANCC, INAFM1, PEF1, LOC100129148, HACL2, TIMM17B, ZMYND19, CSNK2A1, SOCS7, PNPLA8, SCHIP1, NBR2, SCARNA17, ATP6V1G2, WASL, SLIT1, ANKRD65, NDRG4, HCN3,
CATSPERG, IQCJ-SCHIP1, KBTBD6, PRPH, SEPTIN3, KMT2C, PPP1R15B, B3GAT3, CAMK2B, IPO9, TXNDC16, GPSM1, DPY19L2P2, ZNF385C, PJA1, KHK, MYO1H, EMID1, RPS15A, MADD, PACC1, MTHFD2, C1orf74, RAB6A, RHEBL1,
PHF14, PRKRIP1, SPARCL1, SNN, SANBR, RLF, NSUN5P2, AMN1, POLR2J4, TUBB3, YBX1, FAM220A, RBM15, FSD1L, HERC2P2, NRIP2, CDIN1, TUBGCP5, RHEB, CTPS1, INSRR, ATP1A1-AS1, NAPB, ADAM22, LINC02210,
SSX2IP, FAM24B-CUZD1, INTS11, PAM16, CEP104, C15orf61, NRXN2, SDCCAG8, PDIK1L, SZRD1, NSUN5P1, EFR3B, TRAPPC3, SYTL1, TCEANC2, MAPK8, MIR600, ARMCX3-AS1, DTD1, TMEM266, RAC3, ATP5IF1, CABLES2, COLEC11, ASAP3,
PROCA1, LOC100507071, GATAD2B, CEBPG, PKD1, CORO7-PAM16, CFAP57, GABPB1-AS1, SNAPC3, THRA, LOC100630923, CABP7, MTX2, LOC100507656, CDKN2C, ARRDC4, IARS1, RCOR3, KCTD7, IDH2, HOMER2, TIGD3, MED8, COXFA4, CALM2,
APLP1, RAVER2, CKAP5, ROBO3, PUS7, RPS6KL1, ACAA2, TRPT1, RAB41, LINC00294, ASNS, MPHOSPH8, SLC25A33, APTR, BBS4, SYP, CACNA1I, ARRB2, ATP1A3, SNORD38B, LYSMD1, KIDINS220, MARK4, SRPK3, TM2D3,
SRP14-DT, MEIOB, KRABD3, SSPOP, TAF6, GNB1, MFAP1, RPL5, NPRL2, AARSD1, EVL, CDKN2D, DCTN3, C14orf93, CARMIL3, DEAF1, TAF5L, EML2, MTOR, CHAF1B, CACNA2D2, SEMA6C, ATP6V0E2, ZYG11B, DCXR,
FNDC5, RPL12, PALM, POT1, LOC730098, WDR47, PDE2A, FNDC8, ATG4C, POMGNT2, WRAP73, TMEM161A, NFIA, LOC100128416, STAC2, VPS39, TP73, YTHDF2, TOR2A, CORO7, HNRNPH2, RUMY2, DPH7, IER5, SFI1,
CCDC163, PRRT2, PDE4C, PPFIA3, UNC13A, KCNN1, BUB1B, DRD4, ANKRD9, HIRIP3, KBTBD7, URB2, KATNBL1, JADE3, SVBP, BCAS2, TSPAN7, BCKDHA, GAS5, RCOR2, YTHDF1, PPP2R5B, TUBGCP4, DENND6A, FOXJ3,
NKAIN1, PSTPIP1, CIAO2B, LOC100294145, GTPBP1, GPRIN1, ZNF367, AARS1, PPP1R3E, HSF4, AK2, USP1, GLB1L2, XAB2, KLF13, CBX3, MTURN, WASF1, STRBP, PREPL, SSRP1, H1-10, MRM2, PTAR1, ZNF83,
R3HDM2, HSD11B2, TMEM81, DNAJC24, RBBP8, DFFA, VAMP2, PHF21A, SHOX2, GFOD3P, RPS11, CRY2, THAP5, ZC3H6, GNAZ, ZNF669, PRPF38B, SAMD14, SARS1, VPS4A, FBXO11, BACE1, PHF13, SF3A2, NT5C3A,
FLJ22184, ATXN2L, IRF2BP2, PPIE, RDH12, DNAJA3, ZMAT5, SIRT2, ZNF428, SYN1, UNC5B, ASTN2, RPS16, TSPAN33, DTL, GOLGA8B, LINC00957, LRIG2, ZNF691, AASS, HNRNPU, EEF1A2, KCNAB3, CSDE1, ATP1A1,
RIMS3, RALGPS1, CASZ1, ARHGEF9, ST3GAL3, PAIP2B, SMC1A, ZSCAN29, PPFIA4, ZNF133, ENO2, GAB2, CCT6A2P, ZNRF2P2, ZNF436-AS1, ZNF212, LOC283588, UBE2G2, COX5A, ARHGEF17, AGK, GNPAT, TSPYL2, COPS6, DPY19L2P3,
GOLGA8A, LYSMD4, GUSB, ZMYM2, MSH2, SKI, AIRIM, EXD3, MGC27345, LOC100506730, KAT7, TPGS2, PLCG1, IST1, BAZ1B, LSMEM1, RASA4B, PPIA, ADNP2, VPS16, HINFP, CFAP61, DOC2A, RUMY4, ASRGL1,
DTNBP1, ING4, PRSS27, CDK20, AUTS2, PSPN, ZNF775, SLC8A2, EFL1, CTNNBIP1, ZSCAN21, DBT, USP48, SH2D5, TRAPPC2, PDRG1, EPHA10, CASKIN1, SMAD9, RPLP0P2, PDZD4, CIRBP, RPS3, USP42, TMEM8B,
ILF3, PUS3, C1QL4, KATNB1, TMEM59L, OTUD3, GFI1, GARNL3, FHL1, HERC2, AHCYL1, TNPO2, PIN1, GK, PLEKHH3, SRRM5, ARF1, ATG4A, TRIM62, C1orf50, ALKBH4, LRP8, PPP2R1A, ABCB7, SLC2A4,
CHCHD3, HIP1, CLCC1, MTCL3, RPL36, B4GALNT4, GNRHR2, CCDC9, CROCCP3, PPP5C, ZNF12, MZT1, POLG, TTLL7, C20orf96, HNRNPA1, LPGAT1, IMMT, B4GALNT3, IQCH, TYRO3, MIER1, ADSS1, RCBTB1, ZNF143,
NUP133, SNRPA1, OIP5-AS1, SNHG1, TMEM9, TNPO3, TYW1, H2AZ2, DYDC2, B4GALT2, MACO1, KIF2C, MNS1, LCMT2, MEX3A, MDS2, UCK2, ANKRD13B, BRD3, SMAD4, BUB3, DUSP8, RASA4, ENOX2, HADH,
TAF15, LOC100131347, DISP1, KBTBD2, LAS1L, AGAP3, SDHAF1, EXOSC5, CEP85L, SLC25A5, PCYOX1L, MORF4L2, UQCC2, PINX1, LOC100287497, FOXK1, RPLP2, NUDCD3, TARDBP, CKB, C16orf95, PBX3, STX6, WWOX, PER3,
FH, ZNF692, SUZ12P1, MTMR7, SNORD76, CCDC40, MEF2A, NAALADL1, CORT, PIK3R2, CHCHD2, NRSN2, TUBA1A, RMND5A, C1QL1, PDHA1, FLAD1, EIF4H, ZNF74, CBS, PAXIP1-AS2, LIN7B, RTN4R, ANKDD1A, SMC6,
VASH2, VWA5B2, DGAT2, TMEM209, HAUS1, NDUFS7, KCNH4, OSCP1, ERV3-1, TMUB1, MDM4, ZNF445, CRHR1, PLXDC1, MTMR9LP, PRAF2, TTC3, SARS2, RPS21, MAPT, NEURL1B, LONP1, OSBPL6, MT-CO2, C1orf174,
RUNDC3A, DMTF1, EIF1AX, LYRM9, PRSS12, AIMP2, BRAT1, HACE1, PTCD1, LOC646762, FRY, FOXO6, HMGN2, CDK10, VPS37D, TIPRL, MRPS21, NDUFA5, PEX1, NBPF1, CLK2, SPEN-AS1, LINC00997, HSBP1, E2F2,
PLEKHA6, TERF2IP, SNHG12, SEMA4D, HNRNPL, GNL3, AKNA, VGLL4, PIAS1, CRACD, SIN3A, SEPT5-GP1BB, LTBP4, S100PBP, PPM1J, CLK3, PYGO2, N4BP2L1, HERPUD1, EZH1, OVGP1, CCNL2, ATPAF1, TRIM24, ZNF670,
INTS15, DDIT3, KLHL25, TARBP1, DNAAF3, MMD, EIF3J-DT, ZBTB7B, ELP4, DCAF11, DDX59, TMEM198, SYNJ1, FANCE, LOC100129924, SCAI, TMEM160, ELOA-AS1, TRIM33, PPM1E, GPR179, CDK5R1, TOMM20, UBE2O, SRP9,
ADPRS, WHAMMP1, ZNF830, SLC29A4, PSTK, FEZ1, CCT6A3P, MCM7, MYEF2, PIN4, MED4, CDKN1C, HNRNPDL, FGGY, FIGNL1, ACTMAP, ACBD6, KCTD3, FP6628, NPHP4, HERC1, MSH5-SAPCD1, PAX6, RRM1, TLCD5,
CBFA2T2, TM2D1, MAN1C1, SEPTIN5, MPP3, BCOR, RAD54L, SPINDOC, SGTA, LHPP, FOXK2, PRO0611, KLHL27, MED14, ZNF277, ZFAS1, RBMX, ELP1, RPUSD2, ATF3, BSN, RPL37A, TCEA3, LOC646903, DNMT1,
GPT2, RMI2, ITGA2B, RNF138, MSANTD4, SCAMP5, PAXBP1, KIFAP3, C9orf40, HDAC9, SMC3, NUP205, AGO3, SP4, HP1BP3, TMCC2, FCHSD2, ZNF821, FAM222A, PTPRG-AS1, NPTXR, SMARCA2, MAPRE3, GNB2, CAND2,
MSH5, MIR4712, SLC25A40, BUD31, PIBF1, PKLR, CCDC77, SIAH1, TMEM225B, VPS72, DBF4, RPL13AP5, ZNF3, ALG13, PAFAH1B3, GOT2, STXBP1, MUM1, KLHL23, FSIP1, SLC25A34, RSBN1L, USPL1, THOC2, SND1,
DCTN1, PARS2, ALMS1, MAP2K7, PSIP1, SLC25A27, HSPA12A, FCHO1, LRRC40, BAHD1, CHTOP, RPL38, DIPK1B, COX20, SCMH1, KLHL24, COMTD1, NUF2, EMC9, ANKRD13C-DT, HNRNPR, GRIN1, NFIB, RPAP1, LINC00339,
SUN1, PHOSPHO2-KLHL23, LOC100294033, BLMH, ZNF124, LOC728743, PSD, DCLRE1B, ZNF195, P4HTM, HTATSF1, ACE, ARID3C, POLA1, CCNI, IGSF9, MGA, DNHD1, PUSL1, RPL22, LINC01176, TRIB3, SBK1, ZBTB48, TP53I11,
CBX8, KLHL15, CPSF3, GRK4, TRIM13, STX1B, IFI27L1, PEX14, MIAT, WSB1, RHOT2, NGFR, ZNF567, MAPK8IP1, USP2-AS1, EXOSC10, RAD23A, ACP1, ZNF512, RPS19, TTLL1, MIR3911, PGF, SRPK2, ZNF713,
MLLT11, TMEM151A, CLGN, MTFR1L, LOC493754, RBM14, FUZ, CELF3, KIAA1614, ATAD3A, PTPRN, TRIM9, MST1P2, HDAC2, VPS13A, DISC1, KTI12, SEH1L, HSPA2, NXPH4, DPF1, PARD6A, FBXO44, SPTB, KDM4A,
TUT4, C1orf162, CCNE1, GDPD1, ZBTB3, PTK7, NUP58, EED, TYW1B, ATF4, SCRN3, POLR1D, POLD3, U2AF1, TUBA1B, TRA2A, C1orf35, FRS3, LOC81691, ATG4D, LUC7L3, SPC25, PCSK6, NVL, POGZ,
GEMIN8P4, UFM1, LOC441242, ZMYM5, EPRS1, INKA2, UBR7, GGCT, TMEM183A, GPALPP1, ZNF362, NCS1, BTG3, MRPS26, CHRM4, FUT1, LPCAT4, RAB26, UNC79, SLC35E2A, TIAM1, RSBN1, SNRNP70, SDHAF3, CCDC112,
ZNF57, GALNT11, C2CD2L, NUDC, PTCH2, SPIRE2, CAVIN4, DONSON, DR1, TNRC6C, RBM10, TMEM50A, RLIM, RBBP5, PRKCZ, ZNF117, RSAD1, NSG1, DYM, RAB40C, SATB1, POLR3K, PNCK, MAZ, MYADML2,
B3GALT6, HDGFL3, ACAT1, DCUN1D2, SNORD36A, COCH, NOP53, ECSIT, RASA4CP, LOC100506127, CISH, ZBTB46, UBA2, DGKZ, NENF, NAP1L4, EIF4G3, SERBP1, LOC100508782, SERINC4, MICALL2, CRAT, KHDRBS1, THRAP3, ODAD4,
VANGL2, AKIP1, IQCH-AS1, NKIRAS2, YEATS2, PARP16, HNRNPC, RASL10B, CALML4, SNX15, PMAIP1, TMEM38B, FANCI, SYNGR3, LOC148413, LOC100505771, LOC100506071, EID2B, SRCIN1, PAXBP1-AS1, TECR, ZNF441, NDUFB11, LOC100133331, MROH7-TTC4,
DGUOK, TOP2A, ATP8B2, MIR611, MFSD2A, INPP5J, SMARCE1, CDK8, SGF29, MYO19, AQR, SLC35E2B, DIP2A, C1orf21, COQ10A, RPPH1, FCSK, FBXL8, AMOT, MTRFR, DPH6, CDK5RAP3, ZBTB8A, LOC100506679, ZCCHC7,
LCA5, SH3BGR, PAAF1, MFAP4, AHCTF1, RGMB, RUSC1, RAB3GAP2, CNST, CCDC15, MEX3B, YPEL1, MT-ND4L, CCHCR1, RERE, PRDM2, FAM219B, TMEM151B, FBF1, LOC100507217, PXMP4, MFN2, MSTO2P, CHAC1, ALX3,
IVNS1ABP, EXOSC2, KMT2E, RBM18, LRCH4, JPH4, SSBP3, MEF2B, ANAPC11, NUDT1, KLHL7, WFIKKN1, NOTUM, FAM219A, TPR, ACTR1B, EYA3, KCNE2, DICER1-AS1, PHLDB3, TERF2, CCNE2, TMEM94, DNAH17, TMEM121B,
LINC02693, AP4B1, RPL4, NDUFAF5, RPS15, EFNA3, ALG9, SLC25A5-AS1, RSKR, TBC1D24, HNRNPA1L2, SAMD1, ST7L, PRPF39, EMC7, NTMT1, MSI1, RPLP1, TUBB2B, MIR3605, DOT1L, TXLNA, COG4, NEURL1, PHF2,
PHTF2, SNORD42B, ZNF138, GTF3C5, UQCRH, H3-3B, MKLN1, P2RY11, COL9A2, LINC00526, FAM228B, CDK5RAP2, OBI1, OPRL1, ZBTB34, CHRNB2, MRPL48, GCSAM, ZNF451, TMEM258, CELF1, WDR5, GARS1, GRIP1, RAD52,
TMTC4, NPIPA1, SNIP1, ANKRD24, ENO3, BRD7, GREB1L, HEMK2, ACVR2A, BRD3OS, CPE, CC2D1A, TBC1D4, ARHGEF2, APOBEC2, SF3B2, RPL28, DCHS1, DENND1A, PRR19, RSRC2, B4GALT3, NDUFA13, TRIT1, ZNF627,
KDM4A-AS1, HIPK1, GAS5-AS1, RBAK, NDUFS2, CACNA1H, NCAPD3, ZNF774, CELSR3, TSTD2, RNF32, PGBD4, PRKACA, FNBP1L, SS18L1, UCHL5, ELAVL1, PHKA1, UBA52, LOC100505564, LOC440300, FAM167A, NUP50-DT, MIER2, GSK3A,
BMF, LRPPRC, PKD1P1, SKA2, NRGN, CHAMP1, MEGF11, SCCPDH, ODAD3, EEPD1, RSL1D1, LARS1, MTR, CDC34, JAG2, LRRC57, ZNF358, CNOT3, ARV1, CSPG5, SNORD80, CBLL1, SEPTIN4, MORN4, TUT1,
KDM3A, TECTA, ZNF609, PRCC, CEPT1, APBB1, ZNF211, ZNF182, ADAMTS4, AFG3L2, AMFR, SCNN1D, TLE2, PHF20, KDELR1, FYN, RBM8A, CAMKK1, NPIPB5, GRIK5, SRM, DNAJB5, CA11, HDIP1, MTRNR2L2,
ZNF853, TRIM11, UCK1, DNAJC8, HES6, SNTA1, CARMIL2, KLF12, PMS2, SESN2, MORC2, BGLAP, SUMF2, AP3M2, SNAPC2, SDHAF4, GOT1, VN1R1, C17orf75, ERMAP, CASP8AP2, PRELID3A, GOLGA2P7, HILPDA, TIMM44,
SLC3A1, PYCR2, REM2, CHCHD6, PMF1, GLCCI1, ADGRV1, TCAP, OCLM, ABLIM2, PHACTR4, ZNF324B, ZNF250, GIT1, FANCF, RUMY1, GIGYF1, SLC25A39, ZNF777, LOC100093631, GRIN2C, STX2, KMT2E-AS1, LOC100506548, PLD6,
BORCS8-MEF2B, DDX12P, RPL13, STMP1, RABIF, CLTRN, ITFG2, PHKG1, TMEM170B, RTBDN, TBC1D20, PRPF40B, GLMN, TOMM7, SMPD3, UQCRHL, HAX1, TXLNG, AMOTL1, RPS13, MTSS2, FAM167B, CCT6A, ZNF398, ZNRF2,
SMYD3, RN7SK, SLC25A19, HIKESHI, RSL24D1, SRRT, RPF1, ZNF263, ZNF213, ZNF766, SLC9A1, GTPBP3, TCERG1, ANO8, AK7, ALKBH7, CAMSAP1, SUGP1, FTCD, DRC1, PODXL2, SLC25A42, ILF2, CEP57L1, RPL7A,
MLXIPL, CDCA8, PLAA, SLC25A29, ZSCAN2, CRCP, TTC21B, ZMYM3, DPH5, ARGLU1, CRELD1, KIF5A, CDC42, MRPL55, MAPK8IP3, PAPSS1, ZNF333, RPS2, HNRNPA3, SNX10, GAA, SVIP, RINT1, CHST5, RAD51D,
BAIAP2L1, SMARCD3, ANKRD13D, MAP7D1, RDX, POLR3E, CGREF1, TCEA2, DISP2, AQP1, EPB41L4A-AS1, NSMF, RPS28, C1orf198, USP3, ACP4

Gene set: NCI-H1770
disease: neuroendocrine carc- cinoma; non-small cell lung cancer (lung primary) (Cell Line Ontology, CLO_0008017)
